NKRF (NFKB repressing factor)
Homo sapiens, ChEA3 tissue library, other lower GI

Content: genes co-expressed with the factor in samples of this tissue

Co-expressed genes (300):
INTS2, SOCS4, RBBP9, CCNT1, DCAF17, ABCE1, ZNF146, SMIM13, NXT2, TMED8, ZXDB, ZBTB33, RIMOC1, MANEA, OTUD4, TFB2M, ZFP28, GTF2A1, SYNCRIP, LIN9, MSL2, POGLUT1, LLNLR-285B5.1, PRPS1P2, HSPA13,
IMPACT, MTX3, GXYLT1, CCNJ, FKTN, LSM14A, RWDD4, PURB, CNOT6, NMD3, DIMT1, TMED10, RBAK, YIPF6, AC069282.6, EIF2S1, USP14, CANX, ASF1A, WDR36, TRAPPC13, ADAM10, SLC30A6, ZBTB6, CHIC1,
ABCA11P, PPP2R5E, FCF1P2, TRIM23, PUS7, POT1, INTS13, BCLAF1, CAMSAP2, GNPDA2, RANBP6, TMX1, ATAD1, SCRN3, OSBPL11, FRS2, OPN1SW, MAK16, ZNF41, GULP1, PRMT3, NAA30, UBA3, DCUN1D4, PPAT,
FMR1, NEDD1, BRCC3, RB1, TRMT1L, CARNMT1, USO1, RP11-777F6.3, ZFP69, ALKBH8, BPNT2, SLC22A16, HSPA4, HAUS6, WWC2, RP11-603J24.9, IPO11, LARP4, VAMP7, TADA1, PRKCI, RP3-468K18.6, LYSMD3, IKZF5, GOLT1B,
C5orf22, TIGD7, ENPP5, TMEM184C, DCLRE1A, G3BP1, ZC3H7A, SLC36A4, SMARCAD1, TUBE1, GTF2H2C_2, C2CD5, LMAN1, FXR1, FASTKD3, ATG4C, TMEM33, BBS10, PABIR2, FAM76B, RP11-526D8.11, ZNF92, DDX6, SIRT1, ZNF770,
ZBTB26, MOSPD2, ZFP1, CBFB, TRUB1, BMI1, CTC-493P15.2, WDR44, ODR4, SLC68A2P, MIS12, ETAA1, IPO7, UHMK1, TAF5, CALM2P2, ERGIC2, NRAS, CDC73, PPP6C, PPP2R2A, TCAIM, RBM18, FBXO11, E2F6,
COMMD2, GTF3C3, ZBED8, ZNF354C, PRKD3, ZNF181, GUF1, MBLAC2, SEC63, TMX3, ALG6, CPNE3, TAS2R20, CUL2, MBTPS2, IGIP, WDHD1, FAM199X, PTPN11, GABPA, BBS12, SUV39H2, IMPG2, SLAIN2, SLC30A9,
FOXD4L5, RPRD1A, WDR26, TRIM33, BLZF1, ZHX1, MYSM1, EFCAB7, CTAGE7P, ZBTB11, ANKRD13C, LANCL1, MAP3K7, COPS2, SGPP1, RBM27, FBXO30, BIVM, DSCC1, ZNF260, DPP8, MYEF2, PPTC7, ZNF449, QKI,
ZNF184, ARL13A, ZBTB41, DESI2, RNGTT, TRMT5, SLC25A40, TRIM37, ZNF607, ZNF507, RRM2B, DPY19L3, ZFP69B, TLK1, PPP1CB, GPR180, C18orf54, SENP1, WDR5B, VAMP4, ELMOD2, SMARCA5, KPNA3, CGGBP1, TAF1A,
ABHD10, ZNF107, EXOC5, UBA6, DDX3X, SLC39A10, CENPI, ZFX, STYX, NFYA, ATP11C, RAB5A, MAP3K2, RP13-210D15.8, URI1, ELOCP19, UBA5, TIPRL, PARP11, TNKS2, SCFD1, RAB11FIP2, NUP54, JMY, VPS26A,
MTFR1, CDC23, RP11-835E18.4, RAB12, OCLM, ZMPSTE24, HS2ST1, NBN, YES1, KDM1B, CDC27, PHF6, CAPZA1, MARCHF5, PAPOLA, ACTR2, PAX6, PDE6C, STAM2, EIF1AX, UBXN2B, RMP64, SSR1, EPM2AIP1, PLEKHA8,
BORA, MRPL39, SLC25A46, VN1R83P, NUFIP2, ZNF654, ZDHHC17, IFT80, VN1R81P, AACSP1, G3BP2, CCNC, DCK, KTN1, PRDM10, TAS2R14, ZNF670, ZNF24, NFYB, LTN1, FAR1, CRYZP1, FBXO33, SPCS3, TAF9B
